Organism: Gallus gallus
Source: Gene Ontology annotations
Aspect: molecular function
Evidence codes: IEA electronic annotation

Genes annotated directly (2):
- BCL2 (BCL2 apoptosis regulator): enables, IEA
- NEDD4 (NEDD4 E3 ubiquitin protein ligase): enables, IEA

Further genes annotated to more specific terms (22):
- ANO9 (anoctamin 9)
- CALM1 (calmodulin 1)
- CAV1 (caveolin 1)
- CFTR (cystic fibrosis transmembrane conductance regulator)
- COMMD1 (copper metabolism domain containing 1)
- ENSA (endosulfine alpha)
- ITPR1 (inositol 1,4,5-trisphosphate receptor type 1)
- LAMP1 (lysosomal associated membrane protein 1)
- LAMP2 (lysosomal associated membrane protein 2)
- NEDD4L (NEDD4 like E3 ubiquitin protein ligase)
- PACSIN3 (protein kinase C and casein kinase substrate in neurons 3)
- PCSK9 (proprotein convertase subtilisin/kexin type 9)
- SLC30A1 (solute carrier family 30 member 1)
- SPINK5
- STOM (stomatin)
- STOML1 (stomatin like 1)
- STX1A (syntaxin 1A)
- TMC7
- WNK1 (WNK lysine deficient protein kinase 1)
- WNK2 (WNK lysine deficient protein kinase 2)
- WNK4 (WNK lysine deficient protein kinase 4)
- YWHAE (tyrosine 3-monooxygenase/tryptophan 5-monooxygenase activation protein epsilon)

GO term: channel inhibitor activity
Binds to and stops, prevents, or reduces the activity of a channel.
Identifier: GO:0016248
Parent terms: is a channel regulator activity; is a transporter inhibitor activity
Child terms with annotated genes: ion channel inhibitor activity (23)
